# thin urinary bladder urothelium

Organism: Mus musculus
Source: Mouse Genome Informatics, Mammalian Phenotype annotations of single-gene genotypes

decrease in the thickness of the transitional epithelial layer of the urinary bladder

Genes whose perturbation gives this phenotype (1):
- Trp63 (transformation related protein 63): Trp63<tm1Fmc>/Trp63<tm1Fmc> PMID:10227294

Identifier: MP:0000544
Synonyms: thin urinary bladder transitional epithelium
Parent terms: is a abnormal urinary bladder urothelium morphology
